peptidase activator activity involved in apoptotic process
Drosophila melanogaster, Gene Ontology annotations

Binds to and increases the activity of a peptidase that is involved in the apoptotic process.

Identifier: GO:0016505
Parent terms: is a peptidase activator activity
Child terms with annotated genes: cysteine-type endopeptidase activator activity involved in apoptotic process (4)
Aspect: molecular function
Evidence codes: IDA direct assay

Complexes and other annotated entities (1):
- Apoptosome: enables, IDA PMID:25644603

Further genes annotated to more specific terms (4):
Cyt-c-d Dredd ntc ScsbetaA
